Organism: Escherichia coli K-12 MG1655
Source: iModulonDB, dataset modulome
Method: independent component analysis of an RNA expression compendium
Expression variance explained: 0.27%

Member genes:
- cydA (b0733): cytochrome bd-I ubiquinol oxidase subunit I [Energy production and conversion]
- cydB (b0734): cytochrome bd-I ubiquinol oxidase subunit II [Energy production and conversion]
- ybgE (b0735): cyd operon protein YbgE [Function unknown]
- cydX (b4515): cytochrome bd-I ubiquinol oxidase subunit CydX [Function unknown]

iModulon: Cytochrome bd-I iModulon
Regulator: ArcA+Cra+H-NS+HypT+Fnr
Function: Cytochrome bd-I; limited oxygen quinol:oxygen oxidoreductase; microaerobic respiration
Category: Energy Metabolism
Overlap with the known regulon: precision 50%, recall 100%
